negative regulation of sodium ion transmembrane transport (GO:1902306)
Homo sapiens, miEAA, GO Annotations mature

microRNAs (1):
hsa-miR-192-5p
